Gene list: Glanzmann's thrombasthenia
Species: Homo sapiens
Database: Enrichr library Jensen DISEASES
Set type: genes associated with a disease
Resource: http://diseases.jensenlab.org/

Genes (21):
AP5B1, B4DTY9, BHLHE22, F3, F7, FERMT3, GP1BA, GP6, GP9, HLA-DPA1, ITGA2B, ITGAV, ITGB3, NBEAL2, PLCG2, POU2F3, RALGDS, RASGRP2, VTN, VWF, WDTC1
